# response to light stimulus (GO:0009416)

Organism: Danio rerio
Source: FishEnrichr library GO Biological Process 2018
Set type: genes annotated to a Gene Ontology biological process

Genes (51):
cry3a, opn7d, opn6a, tmtops2b, valopa, parapinopsinb, cry2, exorh, rcvrna, opn4xa, tp53, npas2, prokr1b, primpol, tmtopsb, rrh, rhol, opn1sw2, opn1sw1, bmal1b, clocka, bmal1a, opn1lw1, ddb2, perp,
ift88, eml1, slc45a2, opn7a, opn6b, LOC101886918, rcvrn3, tefb, gal, per1b, tyr, lhx2b, opn1mw1, opn7c, valopb, rcvrn2, per1a, opn4xb, clockb, tefa, opn1lw2, rho, cry5, msh6, rlbp1b,
hdc
